# Zbtb41 (zinc finger and BTB domain containing 41)

Organism: Mus musculus
Source: DoRothEA, low-confidence levels D and E
Confidence scale: A (highest, curated) to E (lowest, predicted from motifs or co-expression)

Confidence E, positive mode of regulation (525):
Ccdc186 Cep97 Evi5 Nsun3 Gxylt1 Map3k7 Heatr5a Atf2 Spred1 Hp1bp3 Pus10 Desi2 Crebl2 Zmym4 Rufy2 Kidins220 Stam Rrm2b Atm Fer Nipbl Phip Cep295 Tcaim Gulp1
Bmpr2 Creb1 Prkci Washc4 Sike1 Arsk Btbd7 Ankrd50 Rnf38 Zfp607b Ppil4 Map3k2 Rhot1 Adnp Scamp1 Cilk1 Rbsn Ercc4 Mtrex Naa30 Tbc1d8b Tmx3 Apaf1 Inpp5f Ttc21b
Lrp6 Setdb2 Rab22a Zfp607a Baz2b 2700049A03Rik Brd10 Pum1 Zfp953 Git2 Rpe Zfp9 Cetn3 Uba3 Lcorl Zfp322a Synj1 Jrkl Trim23 Wdr44 Cul5 Tmtc3 Oxr1 Hs2st1 Pus7l
Csrnp3 Mtap Dbt Vcpip1 Alg10 Yipf6 Wdfy3 Cd2ap Aggf1 Gna13 Psmd5 Fancm Ankrd46 C2cd5 Rbak Galc Tmx1 Vps41 Ptpn4 Kif3a Lnpep Etnk1 Lrch3 Dusp19 Rabl3
Tmem68 Snapc3 Zc2hc1a Krcc1 Ubn2 Snrnp48 Appbp2 Gpbp1l1 Spast Suco Mib1 Smad5 Bdp1 Snx6 Polr2m Katnal1 Togaram1 Rfc1 Bivm Arhgap12 Rsbn1l Tasor Trip11 Erbin Zfp14
Pura Prepl Wdr48 Socs6 Parg Zfp60 Polk Brox Dlg1 Zfp354c Pdcl Rab30 Dcp2 Stam2 Zfp148 Uhmk1 Rnf146 Wdfy1 Zfp12 Golm2 Napepld Gmfb Hcfc2 Cfap418 Mzt1
Pkn2 Mapk9 Gpr180 Trpm7 Zdhhc20 Casp8ap2 Arid4a Dipk2a Fam171b Smc6 Tcf12 Itgav Xiap Ccdc126 Zdhhc17 Trappc6b Med23 Pygo1 Slc35a5 Angel2 Vezt Bicral Dcph1 Zyg11b Trmt1l
Herc4 Fbxl17 Rbm41 Kbtbd3 Slc9a6 Triqk Nbn Gabpa Smg1 Rsf1 Snx13 Rab14 Vps13c Fpgt Mat2b Pik3ca Lmbr1 Mosmo Tent4b Pla2g12a Zhx1 Edem3 Ro60 Zfp59 Prrc1
Lca5 Bmi1 Zbtb37 Ppm1a Zfp738 Zfp626 Krit1 Sos1 Bloc1s5 Tbc1d23 Ints2 Zfp24 Kansl1l Zdhhc21 Lin54 Smim13 Pals1 Sgpp1 Nadk2 Aftph Rnf111 Zfp654 Lig4 Slc35f5 Fbxl3
Wdr41 Rb1 Acap2 Cdkl5 Rab33b 2310057M21Rik Rpap2 Mindy2 Fbxl4 Atp2c1 Zfp595 Nedd1 Sgms1 Suds3 Stag2 Clcc1 Atg4c Bkgd Nf1 Mtx3 Dpy19l4 Mindy3 Slc30a4 Cmtr2 Zbtb1
Add3 Ice2 Akap11 Rmi1 Pank3 Rassf9 Usp28 Wbp4 Arfip1 Abraxas1 Cul4b Lztfl1 Eif2ak2 Casd1 Efcab14 Zmym1 Scoc Pigx Hook3 AW549877 Rab3gap2 Dnajc13 Zfp30 Bbs10 Dzip3
Zfp457 Cep135 Usp33 Uevld Pggt1b Rasa1 Elf2 Sacm1l Ubxn2b Tes3-ps Birc2 Scrn3 Zbtb44 Elmod2 Nsd3 Appl1 Epm2aip1 Snx14 Scaf11 Nfat5 Tbc1d5 Klhdc10 Cpne3 Cyp39a1 Apool
Itsn2 Cog6 Dcaf10 Hltf Nsl1 Lancl1 Arhgap5 Ltn1 Supt20 Secisbp2l Atad1 Ap5m1 Papolg Lysmd3 Gopc Zscan12 Scyl3 Qser1 Srpk2 Ccp110 Exoc5 Lrrc58 Ubxn7 Smad4 B230219D22Rik
Arfgef1 Mospd2 Bbx Cep44 Esco1 Cept1 Cep57l1 Akap10 Klhl8 Mier3 Mier1 Ppig Zfp78 Helz Arl6ip6 Ophn1 Sp4 Crbn Fsd1l Pds5a Ankib1 Jkamp Zfp644 Sirt1 Far1
Hectd2 Jkampl Dnal1 Cdc42bpa Rpgrip1l Asxl2 Med13 Ythdf3 Zfp39 Rap2a Manea Gtpbp10 9530068E07Rik Cggbp1 Synrg Ptar1 Tnrc6b Pum2 Ireb2 Meaf6 Tbl1xr1 Znhit6 Phf6 Bag4 Armc10
Lnpk N4bp2 Spopl Stxbp3 Zbtb33 Chml Slc25a40 Pcm1 Pcmtd2 Lats1 Parp11 Phf14 Cenpq Rbm18 Atg12 Itprid2 Rsbn1 Gcc2 Fam149b Atf7 Ryk Nhlrc2 Slf2 Miga1 Uso1
Igip Pcnx4 Zmynd11 Zzz3 Klhl9 Cep162 Zc3h11a Rfx7 Atp7a Cdk13 Tmem64 Efcab7 Atp11b Atrx Slc25a46 Tmem267 Tmem167 Thumpd1 Sp3 Ube3a Tlk1 Exoc1 Mettl4 Lmbrd2 Ppip5k2
Dcun1d1 Rab18 Foxn2 Mettl15 Ercc6 Rest Abcb10 Ercc5 Ctdspl2 Pcmtd1 Ikzf5 Sec22b Socs4 Ankrd12 Slc30a6 Phc3 Atf7ip Rc3h2 Fam199x Mob1b Haus3 Actr6 Dck Man1a2 Fbxo30
Wasl Skic3 Taok1 Cnot6 Rbbp9 Samtor Zfp850 Nab1 Zfp260 Klhl28 Ncoa2 Denr Nek7 Etaa1 Tmem161b Sugt1 Zfp280d Eea1 Tab3 Gnpnat1 Xpo7 Stx7 Ibtk Atf1 Gmcl1
Cnih1 Zfp74 Cldn12 Fam8a1 Cep170 Acbd5 Tnpo1 Chm Obi1 Tmem106b Smad2 Hps3 Bptf Chic1 Strn Eps15 Spin4 Frs2 Trub1 Rab11fip2 Rcn2 Zfp507 Purb Cd47 Usf3
Ccpg1 Yipf4 Cert1 Insig2 AI597479 Styx Zfp623 Ttc33 Dnajb14 Clock Chd9 Dcaf17 Cdc40 Slc25a30 Csnk1g3 Mblac2 Mon2 4921524J17Rik Ralgapa1 Gtf2a1 Smarcad1 Slc33a1 Aasdhppt Lyrm7 Exd2
